GO term: peptidyl-tyrosine phosphorylation
Species: Danio rerio
Database: Gene Ontology annotations
Description: The phosphorylation of peptidyl-tyrosine to form peptidyl-O4'-phospho-L-tyrosine.
Identifier: GO:0018108
Parent terms: is a protein phosphorylation
Aspect: biological process
Evidence codes: IDA direct assay

Genes annotated directly (1):
- kdrl (kinase insert domain receptor like): involved in, IDA PMID:16617120
